abnormal conditioned emotional response
Rattus norvegicus, Rat Genome Database, Mammalian Phenotype annotations

anomaly in an emotional response that has been acquired by conditioning

Identifier: MP:0002806
Synonyms: conditioned emotional response anomalies
Parent terms: is a abnormal associative learning

Genes whose perturbation gives this phenotype (1):
- Drd2 (dopamine receptor D2): PMID:11311883
